GO term: ligase activity, forming carbon-carbon bonds
Species: Sus scrofa
Database: Gene Ontology annotations
Description: Catalysis of the joining of two molecules via a carbon-carbon bond, with the concomitant hydrolysis of the diphosphate bond in ATP or a similar triphosphate.
Identifier: GO:0016885
Parent terms: is a ligase activity
Child terms with annotated genes: pyruvate carboxylase activity (1); CoA carboxylase activity (6)
Aspect: molecular function
Evidence codes: IEA electronic annotation

Genes annotated directly (1):
- PC (pyruvate carboxylase): enables, IEA

Further genes annotated to more specific terms (6):
- ACACA (acetyl-CoA carboxylase alpha)
- ACACB (acetyl-CoA carboxylase beta)
- MCCC1 (methylcrotonyl-CoA carboxylase subunit 1)
- MCCC2 (methylcrotonyl-CoA carboxylase subunit 2)
- PCCA (propionyl-CoA carboxylase subunit alpha)
- PCCB (propionyl-CoA carboxylase subunit beta)
